combined oxidative phosphorylation deficiency 58
Homo sapiens, GenCC gene-disease validity submissions

Identifier: MONDO:0957537

Genes (1):
- TEFM (transcription elongation factor, mitochondrial): limited (autosomal recessive, Ambry Genetics); moderate (autosomal recessive, Ambry Genetics); strong (autosomal recessive, PanelApp Australia) PMID:36823193
